microlipophagy
Saccharomyces cerevisiae S288C, Gene Ontology annotations

Degradation of a lipid droplet by microautophagy.

Identifier: GO:0140504
Synonyms: lipid droplet autophagy
Parent terms: is a microautophagy
Aspect: biological process
Evidence codes: IMP mutant phenotype

Genes annotated directly (4):
- STT4 (1-phosphatidylinositol 4-kinase STT4): involved in, IMP (happens during single-celled organism vegetative growth phase) PMID:32726584; IMP (part of cellular response to nitrogen starvation) PMID:32726584
- PIK1 (1-phosphatidylinositol 4-kinase): involved in, IMP (happens during single-celled organism vegetative growth phase) PMID:32726584; IMP (part of cellular response to nitrogen starvation) PMID:32726584
- NPC2 (sterol transporter): involved in, IMP PMID:41850403
- VPS27 (ESCRT-0 subunit protein VPS27): involved in, IMP (happens during single-celled organism vegetative growth phase) PMID:32726584; IMP (part of cellular response to nitrogen starvation) PMID:32726584
